Set: Ethanol
Species: Homo sapiens
Database: Harmonizome dataset CTD Gene-Chemical Interactions
Description: A primary alcohol that is ethane in which one of the hydrogens is substituted by a hydroxy group. (Chemical Entities of Biological Interest Ontology, CHEBI_16236)
Link: http://ctdbase.org/detail.go?type=chem&acc=D000431
Set type: chemical
Association: gene-chemical associations by manual literature curation
Measurement: association by literature curation

Genes (449):
ABAT ACACA ACADM ACADS ACHE ACOX1 ACSL1 ACSL5 ACTA2 ACTB ACTG1 ACTG2 ACTR3 ADH1A ADH1B ADH1C ADH4 ADH5 ADH7 ADIPOQ ADIPOR1 ADORA1 ADORA2A ADRA1A ADRB2
AFP AGT AGXT2 AHR AIFM1 AKR7A3 AKT1 ALAD ALB ALDH1L1 ALDH2 ALDH3A1 ALDH7A1 AMPH AP1B1 APRT AQP4 AR ARF6 ARHGAP5 ARHGDIA ASS1 ATF4 ATF6 ATG5
ATG7 ATG9A ATP5F1A ATP5F1B B2M BAX BCL2 BCL2L1 BDNF BECN1 BGLAP BIN1 BLVRB BNIP3 C1QBP CA1 CALCA CALR CAPZB CASP12 CASP3 CASP8 CASP9 CASQ1 CAT
CCDC70 CCHCR1 CCL3 CCL4 CCN2 CCT2 CD14 CD36 CD40 CD40LG CDC25B CDC42 CDH5 CDK20 CDON CEBPA CEP55 CES1 CFL1 CFLAR CHAT CHRNB1 CIRBP CLIC4 CNN3
CNR1 COL1A1 COL3A1 CPS1 CREB1 CREB3L3 CSF2 CSH1 CTH CTSF CTSS CXCL1 CXCL10 CXCL2 CXCL8 CYB5A CYBA CYBB CYP2A6 CYP2E1 DCX DDIT3 DDIT4 DFFA DGAT2
DNMT1 DNMT3A DNMT3B DPYSL5 DRD1 DRD2 DRD3 DTNA DUSP29 EDN1 EDNRB EEA1 EEF1G EGFR EGR1 EIF2A EIF2AK3 EIF2S1 EIF4A1 EIF4EBP1 ENDOG ENO1 ENO3 EP300 ERN1
ERP29 ESR1 ESR2 F3 FABP3 FANCD2 FAS FASN FBXW9 FOLR1 FOS FOSB FOXO1 FOXO3 FSHB FUT4 FYN G6PC1 GABRA1 GABRA2 GABRA4 GABRB1 GABRB2 GABRD GABRG2
GAL3ST1 GAPDH GATA3 GATA4 GDNF GFAP GH1 GLOD4 GLRA1 GLUD1 GNAO1 GOT1 GOT2 GPT GPX1 GPX3 GPX4 GRIK2 GRIN1 GSK3B GSR GSTA3 GSTM1 GSTP1 GSTT1
H19 H2AX H6PD HAMP HBEGF HDAC3 HDAC4 HDAC5 HDAC7 HEBP1 HGF HIF1A HMGCR HMOX1 HNF4A HNRNPA2B1 HNRNPK HSD17B10 HSD17B4 HSF1 HSPA1A HSPA4 HSPA5 HSPA8 HTR3A
HTR3B HTRA2 ICAM1 IFNG IGF1 IGF1R IL10 IL11 IL12A IL12B IL18 IL1B IL1RN IL2 IL4 IL6 INSR IQGAP1 IRS1 ITGA2 ITPR1 JAK1 JUN KCNJ3 KCNJ6
KCNMA1 KLRK1 KREMEN1 KRT10 KRT18 KRT8 L1CAM LDHA LEP LEPR LHB LPIN1 LYN MAP1LC3B MAP2 MAP2K1 MAP3K5 MAPK1 MAPK3 MAPK8 MARCKS MATN3 MB MBD2 MBD3
MBP MCOLN1 MDH1 MECP2 MKI67 MLXIPL MMP12 MMP2 MMP9 MPO MT1A MT2A MTNR1A MTOR MTPN MTR MYD88 MYL3 MYLK NANS NAP1L1 NAPA NCALD NCF1 NCF2
NDRG1 NDUFV2 NFE2L2 NFKB1 NFKB2 NFKBIA NGF NISCH NME1 NME2 NOL3 NOS1 NOS2 NOS3 NOX1 NOX4 NQO1 NR1I2 NR1I3 NR3C1 NRP1 NTS OCLN OGG1 OPRM1
ORAI1 PAK1 PARP1 PCK1 PCNA PDE4B PDHA1 PDIA3 PDYN PENK PER1 PER2 PGLS PGR PHB1 PHGDH PIK3R1 PLCG1 PLSCR3 POLE POMC POU5F1 PPARA PPARD PPARG
PPARGC1A PPFIA4 PPP3CA PRDX1 PRDX2 PRDX6 PRKAA1 PRKCA PRKCB PRKCD PRKCE PRL PSMA4 PSMD11 PTCH1 PTGS2 PTH PTHLH PTK2B RAB11A RAC1 RAD17 RBFOX3 RELA REN
RGN RHOA RIDA RPS6KB1 RPSA SCP2 SCRIB SELP SET SGK1 SIRT1 SIRT2 SIRT3 SLC11A2 SLC19A1 SLC29A1 SLC39A14 SLC40A1 SMAD3 SMAP1 SNX9 SOD1 SOD2 SPP1 SQSTM1
SREBF1 SRM STAR STARD7 STAT1 STAT3 STIM1 SULT1A1 SULT1A3 SULT1E1 SULT2A1 TAOK3 TAT TBX19 TET1 TFAM TGFB1 TGM2 TH TIMP1 TIMP2 TJP1 TK1 TLR4 TNF
TNFRSF11B TNFRSF1A TNFSF10 TNFSF11 TP53 TPI1 TRIM10 TRPV4 TUBA1A TUBA4A TUBB2B TXN TXNL1 UBE2N UCHL1 UCP2 VCL VCP VDAC1 VEGFA XDH XIAP XRCC1 ZNF521
